Organism: Homo sapiens
Source: Enrichr library PhenGenI Association 2021
Set type: genes mapped to variants associated with a trait
Resource: https://www.ncbi.nlm.nih.gov/gap/phegeni

Genes (158):
AK4P4, ANO5, ATE1, BCL11A, C5orf47, CADPS, CCDC86, CPEB4, CPNE8, DCHS1, DLEU1, DLEU2, DLG2, DNM1L, EGFL7, FGFR2, FLJ31945, GAS7, GLI2, GLRA3, HBB, HBD, HBE1, HBG1, HBG2,
HIVEP1, HNRNPA3P5, IZUMO3, KIAA0513, KRT18P58, KRT8P21, LHFPL3, LHFPL3-AS2, LHX4, LHX5, LINC00351, LINC00838, LINC01153, LINC01234, LINC01451, LOC101926942, LOC101927763, LOC284294, LRFN5, LRRFIP1, LRRIQ3, LRRTM1, MDGA2, MIR3662, MIR4458HG,
MLANA, MMADHC, MMP26, MN1, MS4A10, MTND4P25, MTND5P3, MTRR, MYB, NPAS3, NRP1, OPCML, OR51A10P, OR51A3P, OR51A5P, OR51A7, OR51A8P, OR51B6, OR51C1, OR51E2, OR51F1, OR51F2, OR51F5P, OR51G1, OR51G2,
OR51H1, OR51H2P, OR51I1, OR51I2, OR51J1, OR51K1P, OR51L1, OR51M1, OR51N1P, OR51P1P, OR51Q1, OR51S1, OR51V1, OR52A4P, OR52B3P, OR52B4, OR52B5P, OR52B6, OR52D1, OR52E2, OR52E3P, OR52E4, OR52E5, OR52E6, OR52E7P,
OR52E8, OR52H1, OR52H2P, OR52J1P, OR52J2P, OR52J3, OR52N2, OR52N3P, OR52N4, OR52R1, OR52T1P, OR52Y1P, OR52Z1, OR56A4, OR56B1, OR56B2, PCIF1, PDE4D, PLTP, PPFIBP2, RAB17, RHBG, RIT2, RNA5SP337, RNA5SP404,
RPL15P22, RPL21P119, RPS15AP5, RPSAP50, SDK1, SNX6P1, SSU72L2, SSU72P6, STARP1, STIM1, TFCP2L1, TMEFF2, TPTE2P5, TRE-CTC9-1, TRIM21, TRIM6, TRIO, TUSC1, UBQLN3, UBQLNL, VN1R88P, VN1R89P, VN1R93P, YARS2, ZC3H12C,
ZDHHC14, ZDHHC7, ZNF254, ZNF675, ZNF724, ZNF726, ZNF728, ZNF730

Gene set: Hemoglobin A2
